Organism: Homo sapiens
Source: miEAA, miRWalk GO mature

microRNAs (9):
- hsa-miR-122-5p
- hsa-miR-125b-5p
- hsa-miR-148b-3p
- hsa-miR-192-5p
- hsa-miR-215-5p
- hsa-miR-22-3p
- hsa-miR-320a-3p
- hsa-miR-335-5p
- hsa-miR-9-5p

microRNA set: GO0042428 serotonin metabolic process
